Organism: Homo sapiens
Source: Harmonizome dataset DisGeNET Gene-Disease Associations
Set type: disease
Association: gene-disease associations curated from genetic association studies
Measurement: genetic association by data aggregation from genome-wide association and other genetic association studies

Genes (34):
AMACR, ANPEP, BAP1, CASP3, CAV1, CCND1, CD82, CDH16, DLG2, EGLN2, ENPEP, ERBB4, FLCN, FOXI1, KIT, KLK3, LEP, MST1R, NPEPPS, PBRM1, PIK3CA, PLAG1, PROS1, PSAT1, RNPEP,
S100A1, SAG, SDC1, SDHB, SLC26A4, SLC4A1, TP53, VHL, VIM

Gene set: Oncocytoma, Renal
Link: https://www.disgenet.org/browser/0/1/0/C0346255
